Organism: Homo sapiens
Source: ChEA3, ENCODE ChIP-seq library
Content: genes bound by the factor in one ENCODE ChIP-seq experiment

Putative targets (1822):
AAAS, AADAT, AAGAB, AANAT, AARS2, ABCA15P, ABCA17P, ABCA2, ABCC10, ABCD2, ABCD4, ABHD1, ABLIM3, ABR, ABTB2, ACAT1, ACBD6, ACBD7, ACCS, ACKR3, ACO1, ACOT13, ACSL1, ACTL8, ADAM17,
ADAM19, ADAM22, ADAM32, ADAMTSL5, ADAP1, ADD2, ADGRG3, ADORA2B, ADPRS, ADSS2, AFF1, AFMID, AGAP2, AGAP2-AS1, AGFG1, AGO1, AHCY, AHI1, AHI1-DT, AKAP1, ALCAM, ALDH6A1, ALG10, ALG13, ALG5,
ALG6, ALKBH2, ALKBH5, ALOXE3, ALPL, AMFR, ANAPC10, ANK3, ANKFY1, ANKIB1, ANKRD13D, ANKRD18DP, ANKRD2, ANKRD20A5P, ANKRD31, ANKRD44, ANKRD46, ANKRD52, ANKRD6, ANKRD63, ANKS6, ANO3, ANO6, ANP32B, ANTKMT,
ANTXR1, ANXA2P2, ANXA7, AP2A2, AP4E1, APBA3, APBB1, APBB1IP, APBB2, API5, APOBEC3F, AQP11, AQP3, AQR, ARAP2, ARF4, ARF6, ARHGAP24, ARHGDIA, ARHGEF18, ARIH1, ARIH2, ARL2, ARL2-SNX15, ARL4A,
ARL8B, ARMC10, ARMC5, ARPC1A, ARPC3, ARPC4-TTLL3, ARPP19, ARSA, ARV1, ASAP3, ASB8, ASF1A, ASIC1, ASNS, ATAD2, ATAD2B, ATG16L1, ATG16L2, ATG7, ATN1, ATP10D, ATP12A, ATP5ME, ATP5PD, ATP6V0B,
ATP6V0E2, ATP6V1D, ATP6V1G2, ATRIP, AXIN1, B3GALNT1, B3GALT4, B3GLCT, B4GALNT1, B4GALT1, B4GALT7, BACH2, BAG1, BAHD1, BAK1, BARX2, BATF2, BCAR3, BCAS4, BCAT2, BCL2L1, BCL2L13, BCR, BCRP2, BDH2,
BECN1, BEND3, BICRA, BIRC2, BLM, BLOC1S4, BLTP3A, BMP2K, BMP8A, BNIP1, BOLA3, BOLA3-DT, BOLL, BORCS5, BPGM, BRD7, BRIX1, BRMS1, BTBD1, BTBD18, BTBD6, BTC, C1QL4, C1RL, C2CD3,
C2CD4A, CAB39, CAB39L, CACNG7, CAD, CADM1, CALB2, CALCOCO2, CAMK2D, CAMK4, CAMLG, CAMSAP1, CARM1, CARS2, CASP10, CASP3, CASP7, CASTOR3P, CATSPER4, CATSPERD, CATSPERG, CBLN2, CBR4, CC2D1B, CCBE1,
CCDC142, CCDC144A, CCDC144BP, CCDC149, CCDC59, CCDC6, CCDC7, CCDC83, CCDC88A, CCDC88C, CCND1, CCNJ, CCPG1, CCR10, CCZ1, CCZ1B, CD1D, CD200, CD24, CD274, CD300A, CD38, CD80, CD82, CD8A,
CDC123, CDC27, CDC37L1, CDC42BPG, CDC42SE1, CDC73, CDCA8, CDK11A, CDK11B, CDK17, CDKN2A, CDKN2B-AS1, CDS2, CEBPA, CELF1, CENPF, CENPV, CEP104, CEP120, CEP135, CEP57L1, CERCAM, CERKL, CES3, CETN4P,
CFAP251, CFAP58, CGB1, CGB2, CGRRF1, CHAC2, CHCHD5, CHD1L, CHD9, CHDH, CHEK2, CHGB, CHMP5, CHMP6, CHN1, CHRNA7, CIAO3, CIB2, CILK1, CISD3, CITED4, CLASP2, CLCN3, CLDN1, CLDN6,
CLN5, CLOCK, CLTB, CLU, CLUHP3, CLUL1, CNIH1, CNNM3, CNNM4, CNOT7, CNR1, COBLL1, COCH, COG2, COG6, COG8, COIL, COL19A1, COL6A4P1, COL8A2, COMMD2, COMTD1, COPG2, COQ10A, COQ10B,
COX15, COX8C, COXFA4L2, CPAP, CPE, CPEB3, CPNE2, CPNE3, CPNE4, CPOX, CPSF1, CRACR2A, CRBN, CREB1, CREB3L4, CREBBP, CREG2, CREM, CRLF3, CRYBB2P1, CRYZ, CSK, CSNK1G2, CSPP1, CSRNP2,
CSTF3, CT45A1, CT45A6, CTPS1, CTR9, CUL4A, CUL5, CUX1, CXCL3, CYB561D1, CYRIB, DAB2, DACT1, DAGLA, DAPK1, DBNDD1, DCLRE1B, DCTN1, DDOST, DDX19B, DDX46, DDX47, DDX6, DECR1, DEF6,
DEF8, DEFB123, DELE1, DENND1B, DENND3, DENND4B, DENND6B, DENR, DET1, DEXI, DFFB, DGAT2, DGCR6, DGKD, DHFR, DHRS13, DHRS7, DHX34, DIAPH2, DIP2B, DNAJC11, DNLZ, DNM1, DNMT3A, DNMT3B,
DOC2GP, DOCK9, DOK3, DOP1A, DPEP3, DPH6, DPH7, DPP8, DPY19L1, DPY19L4, DPY30, DRC2, DTD1, DTWD2, DUSP1, DUSP11, DUSP12, DYNLL1, DYNLT2, DYNLT2B, EARS2, ECD, ECE2, ECHDC2, ECI1,
EDAR, EDN1, EEA1, EEF1A2, EEF1AKMT2, EEF2K, EFHD1, EGR4, EHD1, EHD2, EHD3, EI24, EID2, EID2B, EIF1B, EIF1B-AS1, EIF2B4, EIF2D, EIF3D, EIF3G, EIF4EBP3, EIF5B, ELAPOR2, ELAVL4, ELL,
ELOVL7, EMC9, EMILIN2, EML5, EML6, ENDOD1, ENDOG, ENOSF1, ENOX1, ENPP4, ENTPD4, EOMES, EP300, EP400, EPDR1, EPHA1, EPRS1, ERBB3, ERCC6, ERCC6L2-AS1, ERICH6, ERLIN2, ERMN, ERMP1, ERO1B,
ERP29, ESR1, ETS2, ETV1, EXD1, EXD3, EXOG, EXOSC1, EXOSC6, EXT2, EXTL3, EZR, F2R, F5, FABP5, FADS1, FAF2, FAM124A, FAM131C, FAM133B, FAM149B1, FAM161B, FAM162A, FAM171A2, FAM171B,
FAM199X, FAM201A, FAM225A, FAM225B, FAM3C, FAM43A, FAM50B, FAM53B, FAM66B, FAM66C, FAM76A, FAM78B, FAM8A1, FANCI, FASN, FBXL9P, FBXO34, FBXO4, FBXO42, FBXO43, FBXO46, FBXO6, FBXO7, FBXO9, FBXW5,
FCHO2, FCSK, FERMT3, FGD6, FGF9, FGFBP2, FHIP2A, FIBP, FITM2, FLNA, FLNB, FLOT2, FLRT3, FLT3LG, FMNL2, FNDC1, FNTB, FOXA3, FOXO1, FRA10AC1, FRG1, FRMD4B, FRMD6-AS1, FRMPD1, FRS3,
FRY, FSD1L, FTSJ3, FUCA1, FXN, FXR1, FXR2, FYN, FZD3, GAA, GAB1, GAB2, GALNT14, GALNT16, GALNT4, GAMT, GAPDH, GAPVD1, GAS2L1, GATA6, GATAD1, GCHFR, GDE1, GDF15, GDPD1,
GEM, GEMIN4, GEMIN7, GFI1, GFM1, GFOD1, GGACT, GGCX, GGNBP1, GGT7, GHITM, GJC3, GLB1L3, GLIPR1L2, GLOD4, GLTP, GLUD2, GMCL1, GMPS, GNAS-AS1, GNB1L, GNPDA1, GNPDA2, GOLIM4, GOLM1,
GOLPH3, GOSR1, GOT2, GPAT4, GPATCH2, GPCPD1, GPKOW, GPR156, GPR160, GPR176, GPRC5A, GPRC5B, GPRIN1, GPSM2, GRAMD1C, GRIK4, GRIN2C, GRK2, GRK4, GRPR, GSR, GSTA4, GSTCD, GSTP1, GSTZ1,
GTF2F1, GTPBP10, GTPBP4, GTSE1, GUCY1B1, GUCY1B2, GUK1, GUSBP1, GUSBP4, GXYLT2, GYG1, GYS1, H1-1, H3C2, H4C4, H4C9, HAAO, HACD1, HACL1, HADHA, HADHB, HAUS6, HBQ1, HCG11, HCG25,
HCLS1, HCST, HDAC11, HDAC2, HDDC3, HEATR5A, HEBP2, HECTD2, HECTD3, HERPUD2, HEXB, HEXIM2, HIBCH, HIC1, HIF1AN, HINT1, HINT3, HLCS, HM13, HMGN3, HMGN4, HMOX1, HMSD, HMX2, HNRNPUL1,
HOMER1, HOMER3, HOOK2, HOTAIRM1, HPD, HPS1, HPS3, HPS6, HS1BP3, HS3ST1, HSBP1L1, HSD17B11, HSD17B6, HSD3B7, HSDL2, HSF2, HSPA2, HSPA4L, HSPH1, HTR1E, HTR7, HTT-AS, HYCC2, HYKK, HYOU1,
IARS1, IBA57, ID2, IDH3G, IER2, IER3IP1, IFFO1, IFI27L2, IFI35, IFT38, IFT46, IFT74, IGBP1, IKZF3, IL10RA, IL15RA, IL17D, IL6R, IL6ST, ILF2, INKA2, INO80D, INPP4A, INPP5D, INPP5E,
INPP5F, INSYN2B, INTS1, INTS12, INTS3, IPO9, IQGAP2, IRAG1-AS1, IRAK2, IRAK4, IRF1, IRF9, ISM1, ISOC1, ITFG1, ITGA1, ITGA10, ITGA3, ITGA6, ITGAV, ITGB3, ITGB4, ITM2C, ITPK1, ITPKC,
ITPRID2, IZUMO4, JADE1, JAGN1, JAK2, JDP2, JMY, JPT2, KAT2B, KAT5, KAT6B, KATNA1, KCNAB2, KCNC1, KCNJ11, KCNMB4, KCNT1, KCTD12, KCTD17, KCTD18, KCTD2, KDELR1, KDM1A, KDM3B, KHDC4,
KHK, KIAA0232, KIAA1191, KIAA1328, KIF15, KIF21A, KIF27, KIF2A, KIF5A, KIF9, KIFAP3, KIFBP, KITLG, KLF2, KLHDC2, KLHDC9, KLHL18, KLHL27, KRI1, KRIT1, KRTCAP2, KY, KYNU, L3MBTL1, LAMC1,
LAMC3, LAMTOR5, LETMD1, LIMA1, LIMS1, LIN54, LIN7B, LIN7C, LIN9, LINC00235, LINC00240, LINC00254, LINC00466, LINC00475, LINC00482, LIX1, LMBR1L, LMBRD1, LMO1, LOH12CR2, LONP1, LPAR1, LPAR2, LPCAT1, LPGAT1,
LPIN1, LRIF1, LRP2, LRRC20, LRRC36, LRRC4C, LRRC59, LRRC71, LRRC8C, LRRC8C-DT, LRRFIP2, LRRK2, LRRTM3, LRWD1, LSM11, LUC7L2, LXN, LY75, LY75-CD302, LYPD6B, MACC1, MALL, MAN1A1, MAN2A1, MAP3K1,
MAP3K15, MAP3K20, MAP3K5, MAP3K8, MAP4K2, MAP4K5, MAPK14, MAPK1IP1L, MAPK8IP3, MAPT, MARCHF7, MARCHF8, MARS1, MAST1, MAT2B, MAU2, MB, MBD2, MBNL3, MCFD2, MCIDAS, MCM3AP-AS1, MCOLN2, MCOLN3, MDC1,
MDM2, MDP1, MEAF6, MECR, MED12L, MED17, MED25, MED28, MED4, MEGF10, MELTF, MELTF-AS1, MEST, METAP1, METAP1D, METTL2A, METTL2B, METTL5, MFSD11, MFSD6L, MIB1, MICAL1, MICAL3, MICALL1, MIEN1,
MIF4GD, MIMS1, MINDY2, MIPEP, MIR100HG, MIR1281, MIR130A, MIR1322, MIR145, MIR148A, MIR152, MIR155HG, MIR197, MIR22, MIR2277, MIR22HG, MIR23A, MIR3188, MIR31HG, MIR330, MIR3939, MIR449C, MIR4515, MIR4521, MIR4697,
MIR636, MIR663A, MIS18BP1, MKKS, MKNK2, MLLT11, MLNR, MMAA, MMP10, MND1, MNMIP1, MOB1B, MOB2, MOB3B, MORF4L2, MPHOSPH6, MPPED2, MREG, MRM3, MRPL23, MRPL34, MRPL38, MRPL39, MRPL58, MRPS16,
MRPS2, MRPS33, MS4A15, MSANTD4, MSL1, MT1DP, MTCH2, MTDH, MTERF1, MTFMT, MTHFD1L, MTHFS, MTMR6, MTMR9, MUS81, MYH10, MYH7B, MYO18A, MYO1D, MYO9A, MYSM1, MZT2A, MZT2B, N4BP1, N4BP2,
NAA20, NAA80, NABP2, NADK2, NAE1, NAPB, NBEA, NBEAL2, NBN, NBPF10, NCBP2, NCEH1, NCKAP1, NCKAP1L, NCKIPSD, NCOA3, NCOA4, NCOA5, NCOR1, NDC1, NDRG1, NDST2, NDST3, NDUFA6, NDUFA7,
NDUFAB1, NDUFAF4, NDUFB10, NDUFB11, NDUFB7, NDUFV1, NECAP2, NEDD4, NEK5, NELFA, NETO2, NEURL3, NF2, NFKBIA, NFKBIL1, NFS1, NFU1, NID1, NIP7, NIPAL2, NIPSNAP2, NKIRAS1, NLE1, NLRX1, NMNAT1,
NMT2, NMU, NMUR1, NOB1, NOC3L, NOCT, NOL11, NOL7, NOL9, NOM1, NOP10, NOS1AP, NOXA1, NPHP4, NPPC, NPY1R, NR1D2, NR2C1, NR4A3, NRBF2, NRF1, NRG2, NSG2, NSMAF, NSMCE1,
NSMCE4A, NTHL1, NTRK2, NUDT16L1, NUDT17, NUDT22, NUFIP1, NUMB, NUP153, NUP43, NXPH3, OAF, OAZ1, OCIAD2, OCLN, OCRL, ODAD1, ODAD3, OGDHL, OGFRL1, OLFML3, OMA1, OR2L13, OSBPL3, OSBPL6,
OSBPL7, OSGEPL1, OSTF1, OTUD7B, OVCA2, OXCT1, OXR1, OXTR, P4HA1, P4HA3, P4HTM, PABPC4, PACSIN3, PAH, PAIP2, PAK1, PAK6, PALM3, PANK2, PARL, PARM1, PARP1, PARP14, PARP3, PBLD,
PCCA, PCCB, PCDH15, PCDHB10, PCDHGA11, PCDHGA12, PCDHGA2, PCDHGB7, PCDHGC3, PCGF5, PCGF6, PCID2, PCM1, PCNA, PCNX1, PCP4, PDCD11, PDCL3, PDE4A, PDGFD, PDLIM1, PDLIM2, PDRG1, PDS5A, PDS5B,
PDSS2, PDZD9, PELI2, PES1, PEX1, PEX5L, PFKFB2, PHAX, PHC3, PHF24, PHKB, PIAS2, PIERCE2, PIGC, PIGF, PIGH, PIGO, PIGU, PIK3IP1, PIK3R5, PIN1, PINK1, PINX1, PIP5K1C, PIR,
PKD2L2, PKIG, PKN2, PKN3, PKNOX2, PLCB3, PLCXD2, PLEKHA8, PLEKHA8P1, PLEKHJ1, PLPP6, PLXNB3, PMPCB, PNPLA4, POFUT1, POFUT3, POGLUT3, POLDIP3, POLE3, POLH, POLM, POLR1F, POLR2C, POLR2D, POLR2H,
POLR2J, POLR2J2, POLR2J3, POLR2J4, POLR3A, POLR3B, POLR3E, POM121, POMT2, POU2F1, PPA2, PPAT, PPCS, PPIF, PPIH, PPM1F, PPP1CA, PPP1CB, PPP1R14A, PPP1R37, PPP1R3D, PPP1R7, PPP2CB, PPP3CC, PPP4R2,
PPP6C, PPT1, PRAME, PRDM1, PRDM4, PRDX2, PRDX5, PRELID1, PREP, PRKAG2, PRKCG, PRKCQ, PRPF18, PRPF40B, PRPF6, PRR16, PRR7, PRRC2C, PRSS21, PRSS30P, PRSS50, PSD3, PSMB4, PSMB7, PSMC3IP,
PSMD5, PSMD6, PSMD8, PTGER1, PTGR2, PTGS2, PTK2, PTP4A2, PTPRE, PTPRK, PTPRM, PTPRU, PUM1, PUS7L, PWP2, PXDC1, PXYLP1, QDPR, QRFP, R3HCC1, RAB11A, RAB11FIP2, RAB12, RAB14, RAB18,
RAB1A, RAB24, RAB6A, RABGGTA, RAD1, RAD21-AS1, RAD51D, RAF1, RAI1, RALGAPA1, RANBP9, RAP1GAP2, RAPGEF3, RARS1, RASGEF1C, RASGRF2, RASGRP1, RBBP6, RBM10, RBM17, RBM19, RBM34, RBM45, RBM47, RBM48,
RBPJ, RCAN2, RCC2, RDX, REEP5, REPS1, RERE, RERG, RETREG2, REXO2, RFC2, RFESD, RFK, RFXAP, RGMB, RGPD8, RGS7BP, RGS9, RHBDD2, RHBDF2, RHOC, RHOT1, RHOT2, RIDA, RIMKLA,
RIMS1, RINT1, RIT1, RMDN1, RNASEH2B, RND3, RNF123, RNF141, RNF144A, RNF146, RNF150, RNF2, RNF216, RNF216P1, RNF224, RNF39, RNF7, RNLS, ROM1, ROMO1, ROR1, RP9P, RPIA, RPL10A, RPL10L,
RPL11, RPL15, RPL23AP82, RPL24, RPL26, RPL26L1, RPL36, RPL36A, RPL36A-HNRNPH2, RPL38, RPL39L, RPL5, RPLP0, RPP14, RPP40, RPRM, RPS15, RPS20, RPS28, RPS3A, RPS4X, RRP1, RRS1, RSAD1, RSBN1,
RSBN1L, RSF1, RSL24D1, RSPH3, RTN3, RUBCN, RUFY2, RUFY4, RWDD1, RWDD3, RWDD4, S1PR4, SAAL1, SACK1H, SAE1, SAMD10, SAMHD1, SARAF, SASH3, SCAF8, SCAMP1, SCAP, SCARA5, SCD, SCG2,
SCN2A, SCN3A, SCO1, SCO2, SCRN2, SDC1, SDHAP3, SEC14L1, SEC23A, SEC24D, SEC62, SECISBP2L, SELENOV, SELL, SELPLG, SEMA3G, SEPTIN2, SERGEF, SERPINB9, SERTAD2, SETD1A, SF3A3, SFI1, SGCE, SGCZ,
SGPL1, SGSM3, SGTA, SH3BGRL3, SH3GL1, SH3GLB1, SH3KBP1, SH3PXD2A, SH3RF1, SIRT3, SIRT4, SKA3, SKIL, SKP1, SLAIN2, SLC11A2, SLC12A4, SLC13A5, SLC14A2, SLC16A1, SLC16A14, SLC16A9, SLC17A9, SLC19A1, SLC19A2,
SLC25A15, SLC25A22, SLC25A37, SLC25A38, SLC25A4, SLC25A48, SLC25A5-AS1, SLC25A51, SLC27A2, SLC29A3, SLC2A11, SLC2A8, SLC30A1, SLC31A2, SLC35B2, SLC35B4, SLC36A1, SLC37A2, SLC37A4, SLC44A3, SLC48A1, SLC50A1, SLC60A2, SLC9A5, SLTM,
SMAGP, SMARCC1, SMARCC2, SMARCD1, SMCHD1, SMCP, SMPD2, SMTNL2, SMYD3, SNAI3-AS1, SNAPC5, SNAR-G2, SNAR-H, SNCB, SNHG11, SNHG20, SNHG7, SNORA17A, SNORD111B, SNORD1C, SNORD32A, SNORD42B, SNRNP40, SNRPD1, SNX10,
SNX13, SNX14, SNX17, SNX18, SNX19, SNX7, SOAT1, SOCS2, SOCS4, SOD1, SOS1, SPAG1, SPAST, SPATA2L, SPC24, SPECC1, SPECC1L, SPEF2, SPG11, SPINK2, SPOCD1, SPOCK1, SPPL3, SPR, SPRYD4,
SPRYD7, SPSB2, SRD5A3, SREBF2, SRGAP3, SRRM3, SRRT, SRSF10, SRSF3, SRSF4, SRSF9, SSBP1, SSRP1, ST3GAL5, ST6GALNAC2, STAG1, STAG2, STAM2, STARD10, STARD9, STEAP1, STEAP1B, STEAP2, STIP1, STK17B,
STK24, STOML1, STRBP, STX16, STX16-NPEPL1, STXBP2, STYK1, SUGT1P3, SULF2, SUMF2, SUSD1, SV2B, SYCE3, SYN3, SYNE2, SYNGR1, SYNM, SYPL1, SYTL2, TAB1, TADA2B, TADA3, TAF12, TAF1C, TAFA2,
TALDO1, TAMM41, TBC1D10B, TBC1D14, TBC1D20, TBC1D2B, TBC1D9B, TBK1, TBPL1, TBPL2, TBX1, TBX21, TCHP, TCL1A, TCN2, TCTN3, TDRD3, TDRD7, TDRKH, TEN1, TEN1-CDK3, TESK2, TEX22, TEX261, TFAP4,
TFRC, THAP2, THAP3, THOC2, THOC5, THSD1P1, THUMPD1, THYN1, TIAM1, TIGD4, TIMCC, TIMP2, TIPARP-AS1, TIPRL, TK1, TLCD1, TLCD5, TLL2, TLR10, TLR6, TM2D3, TM7SF3, TMBIM1, TMC4, TMC5,
TMC7, TMCO6, TMED3, TMED8, TMEM106C, TMEM11, TMEM120A, TMEM131L, TMEM145, TMEM150A, TMEM164, TMEM179B, TMEM18, TMEM184A, TMEM184C, TMEM205, TMEM208, TMEM219, TMEM223, TMEM255B, TMEM272, TMEM35B, TMEM44, TMEM51, TMEM65,
TMOD4, TMT1B, TMTC4, TMX1, TMX4, TNFRSF10A, TNFRSF10B, TNFRSF11A, TNFRSF14, TNFRSF21, TNFSF12, TNFSF12-TNFSF13, TNPO1, TNR, TNS3, TOM1L1, TOMM20L, TOMM22, TOMM6, TOMM7, TOR2A, TOX4, TP53I11, TPCN1, TPD52L1,
TPGS2, TPH2, TPK1, TPPP3, TPST1, TRA2B, TRAF1, TRAF4, TRAF6, TRAM1, TRAPPC11, TRAPPC5, TRIB1, TRIM14, TRIM33, TRIM37, TRIM52, TRIM59, TRIM61, TRIP4, TRMT2A, TRO, TRPC2, TRPC4AP, TRPT1,
TSFM, TSLIG3C, TSPAN6, TSSK3, TST, TTC13, TTC33, TTC39A, TTC5, TTC7B, TTLL1, TTLL4, TTPAL, TTYH1, TTYH2, TUBA4A, TUBB2A, TUBB4A, TUBBP5, TUBG1, TUBGCP3, TUBGCP4, TUBGCP5, TUFM, TWF1,
TWSG1, TXNRD1, TYRO3, TYSND1, U2AF1, UBAC1, UBE2L6, UBE2O, UBE2Q2P1, UBE2Z, UBE3D, UBFD1, UBR3, UBXN2B, UCK2, ULK3, UNC79, UQCRC1, USP15, USP2, USP25, USP4, USP42, USPL1, UTP23,
UTP25, UTP6, UVRAG, VOPP1, VPS13A, VPS13C, VPS13D, VPS36, VPS37A, VPS37D, VPS4A, VPS72, VPS8, VTI1A, WARS2, WBP2, WDFY1, WDHD1, WDR27, WDR41, WDR70, WFDC10A, WIF1, WIPF2, WNK1,
WNT5A, WRAP73, WRNIP1, WWC3, XPR1, XRN2, XTBD1, XYLB, YDJC, YKT6, YLPM1, YME1L1, YTHDC2, YTHDF2, ZBBX, ZBED11, ZBTB33, ZBTB45, ZC3H10, ZC3H12D, ZC3H13, ZC3H14, ZC3H7A, ZC3H7B, ZC3HAV1,
ZC4H2, ZCCHC4, ZCCHC8, ZCCHC9, ZDHHC1, ZDHHC18, ZDHHC2, ZDHHC5, ZDHHC6, ZDHHC7, ZFAND4, ZFAND5, ZFP36, ZFYVE19, ZHX2, ZKSCAN7, ZNF100, ZNF114, ZNF140, ZNF148, ZNF180, ZNF197, ZNF205-AS1, ZNF212, ZNF219,
ZNF260, ZNF266, ZNF268, ZNF280C, ZNF282, ZNF322, ZNF326, ZNF341, ZNF354A, ZNF362, ZNF384, ZNF385A, ZNF398, ZNF425, ZNF548, ZNF554, ZNF555, ZNF565, ZNF589, ZNF593, ZNF594, ZNF607, ZNF611, ZNF621, ZNF627,
ZNF638, ZNF674, ZNF691, ZNF696, ZNF697, ZNF740, ZNF746, ZNF75D, ZNF765, ZNF767P, ZNF772, ZNF783, ZNF786, ZNF805, ZNF814, ZNF815P, ZNF862, ZNF880, ZNHIT6, ZRANB2, ZSCAN12, ZSWIM7

Experiment (factor, cell type, genome): CTCF GM12871 HG19
